# metanephric part of ureteric bud development

Organism: Bos taurus
Source: Gene Ontology annotations
Aspect: biological process
Evidence codes: IEA electronic annotation

The development of the portion of the ureteric bud tube that contributes to the morphogenesis of the metanephros.

Genes annotated directly (2):
- CALB1 (calbindin 1): involved in, IEA
- FOXJ1 (forkhead box J1): involved in, IEA

Identifier: GO:0035502
Parent terms: is a tube development; is a animal gross anatomical part developmental process; part of ureteric bud development; part of metanephros morphogenesis
